magnesium ion homeostasis
Homo sapiens, Gene Ontology annotations

Any process involved in the maintenance of an internal steady state of magnesium ions within an organism or cell.

Identifier: GO:0010960
Parent terms: is a monoatomic cation homeostasis; is a inorganic ion homeostasis
Child terms with annotated genes: intracellular magnesium ion homeostasis (3)
Aspect: biological process
Evidence codes: IBA biological aspect of ancestor; IDA direct assay; IEA electronic annotation; IMP mutant phenotype; ISS sequence or structural similarity

Genes annotated directly (8):
- KCNA1 (potassium voltage-gated channel subfamily A member 1): involved in, IMP PMID:19307729
- CNNM4 (cyclin and CBS domain divalent metal cation transport mediator 4): involved in, IEA; IBA
- PTH (parathyroid hormone): involved in, IEA
- CNNM3 (cyclin and CBS domain divalent metal cation transport mediator 3): involved in, IEA; IBA
- CNNM2 (cyclin and CBS domain divalent metal cation transport mediator 2): acts upstream of or within, IMP PMID:21397062 | involved in, IEA; IBA
- ANK3 (ankyrin 3): involved in, ISS
- CNNM1 (cyclin and CBS domain divalent metal cation transport mediator 1): involved in, IEA; IBA
- TRPM7 (transient receptor potential cation channel subfamily M member 7): involved in, IDA PMID:12887921

Further genes annotated to more specific terms (2):
SLC41A1, TMEM94
